Compound: aminopurvalanol A
Species: Homo sapiens
Database: Probes & Drugs

Targets (20):
- ALDH1A1 (aldehyde dehydrogenase 1 family member A1): biochemical pActivity 4.6
- CCNB1 (cyclin B1): cellular pActivity 7.47
- CCNB2 (cyclin B2): cellular pActivity 7.47
- CCNB3 (cyclin B3): cellular pActivity 7.47
- CDK1 (cyclin dependent kinase 1): inhibitor; biochemical pActivity 7.48
- CDK2 (cyclin dependent kinase 2): inhibitor; biochemical pActivity 7.55
- CDK5 (cyclin dependent kinase 5): inhibitor; biochemical pActivity 7.7
- CLK1 (CDC like kinase 1): cellular pActivity 4.92
- CYP1A2 (cytochrome P450 family 1 subfamily A member 2): biochemical pActivity 6.3
- CYP2C9 (cytochrome P450 family 2 subfamily C member 9): biochemical pActivity 4.7
- CYP3A4 (cytochrome P450 family 3 subfamily A member 4): biochemical pActivity 6.5
- HPGD (15-hydroxyprostaglandin dehydrogenase): biochemical pActivity 4.4
- KDM4E (lysine demethylase 4E): biochemical pActivity 4.45
- KMT2A (lysine methyltransferase 2A): biochemical pActivity 4.4
- LEF: biochemical pActivity 4.6
- MAPK1 (mitogen-activated protein kinase 1): biochemical pActivity 4.5
- MAPT (microtubule associated protein tau): biochemical pActivity 4.8
- MEN1 (menin 1): biochemical pActivity 4.4
- RORC (RAR related orphan receptor C): biochemical pActivity 5.05
- TSHR (thyroid stimulating hormone receptor): biochemical pActivity 4.9
